Gene set: DORAMAPIMOD
Species: Homo sapiens
Database: Harmonizome dataset DGIdb Drug Targets 2026
Link: https://dgidb.org/results?searchType=drug&searchTerms=DORAMAPIMOD
Set type: drug
Association: protein-drug associations by data aggregation and curation
Measurement: association by data aggregation

Genes (21):
- MAPK13 (mitogen-activated protein kinase 13)
- MAPK12 (mitogen-activated protein kinase 12)
- HCK (HCK proto-oncogene, Src family tyrosine kinase)
- MAPK14 (mitogen-activated protein kinase 14)
- TYRO3 (TYRO3 protein tyrosine kinase)
- MAPK11 (mitogen-activated protein kinase 11)
- CDK8 (cyclin dependent kinase 8)
- PRKD2 (protein kinase D2)
- MAP4K4 (mitogen-activated protein kinase kinase kinase kinase 4)
- MAPK9 (mitogen-activated protein kinase 9)
- LYN (LYN proto-oncogene, Src family tyrosine kinase)
- MAPK10 (mitogen-activated protein kinase 10)
- NTRK3 (neurotrophic receptor tyrosine kinase 3)
- NTRK2 (neurotrophic receptor tyrosine kinase 2)
- LCK (LCK proto-oncogene, Src family tyrosine kinase)
- FLT4 (fms related receptor tyrosine kinase 4)
- FLT1 (fms related receptor tyrosine kinase 1)
- PDGFRB (platelet derived growth factor receptor beta)
- KDR (kinase insert domain receptor)
- YES1 (YES proto-oncogene 1, Src family tyrosine kinase)
- EGFR (epidermal growth factor receptor)
